micronodular cirrhosis
Homo sapiens, Harmonizome dataset HPO Gene-Disease Associations

A type of cirrhosis characterized by the presence of small regenerative nodules. (Human Phenotype Ontology, HP_0001413)

Link: http://compbio.charite.de/hpoweb/showterm?id=HP:0001413
Set type: phenotype
Association: gene-phenotype associations by mapping disease genes to disease phenotypes
Measurement: association by data aggregation

Genes (15):
APC, AXIN1, CASP8, COG6, CTNNB1, DGUOK, IGF2R, KRT18, KRT8, MET, PDGFRL, PIK3CA, POLG, TP53, TREX1
